Organism: Homo sapiens
Source: Harmonizome dataset PFOCR Pathway Figure Associations 2024
Set type: pathway
Association: protein-pathway associations extracted from figures in published literature
Measurement: association by literature curation

Genes (8):
GAPDH GPI PDHB HK2 HK1 ALDH3A1 PFKL LDHA

Gene set: PMC11084413__F5
KEGG pathway analysis of carnosic acid downregulated proteins associated with glycolysis/gluconeogenesis (Pathway Figure Optical Character Recognition, )
Study: PMC11084413
Link: https://pfocr.wikipathways.org/figures/PMC11084413__F5.html
